Curated Gene Ontology annotations of one organism
Evidence codes: ISS sequence or structural similarity

mitochondrial inner membrane (cellular component, GO:0005743)
- MT-CYB (Cytochrome b): located in, ISS

Organism: Phaner furcifer
